Organism: Danio rerio
Source: Gene Ontology annotations
Aspect: molecular function
Evidence codes: IEA electronic annotation

Genes annotated directly (1):
- tmlhe: enables, IEA

GO term: trimethyllysine dioxygenase activity
Catalysis of the reaction: 2-oxoglutarate + N(6),N(6),N(6)-trimethyl-L-lysine + O2 = 3-hydroxy-N(6),N(6),N(6)-trimethyl-L-lysine + CO2 + succinate.
Identifier: GO:0050353
Parent terms: is a 2-oxoglutarate-dependent dioxygenase activity
